Disease: Scheuermann's disease
Species: Danio rerio
Database: Alliance of Genome Resources disease annotations
Description: An osteochondrosis that results in abnormal bone growth and curvature located in thoracic vertebral column.
Identifier: DOID:13300
Synonyms: adolescent kyphoses; Adolescent Kyphosis; juvenile kyphoses; Juvenile Kyphosis; juvenile osteochondritis of the spine; juvenile osteochondrosis of Scheurermann
Parent terms: is a kyphosis; is a Spinal Osteochondrosis
Evidence codes: IEA electronic annotation

Associated genes (4):
- nfixb (nuclear factor I/Xb): implicated via orthology, IEA based on Nfix (Mmu)
- clec3bb (C-type lectin domain family 3, member Bb): implicated via orthology, IEA based on Clec3b (Mmu)
- clec3ba (C-type lectin domain family 3, member Ba): implicated via orthology, IEA based on Clec3b (Mmu)
- nfixa (nuclear factor I/Xa): implicated via orthology, IEA based on Nfix (Mmu)
